microRNA set: negative regulation of endoplasmic reticulum calcium ion concentration (GO:0032471)
Species: Mus musculus
Database: miEAA, GO Annotations indirect mature

microRNAs (21):
mmu-miR-125b-5p mmu-miR-15a-5p mmu-miR-17-5p mmu-miR-185-5p mmu-miR-23a-3p mmu-miR-24-3p mmu-miR-27a-3p mmu-miR-29b-3p mmu-miR-329-3p mmu-miR-342-3p mmu-miR-3473a mmu-miR-362-3p mmu-miR-377-3p mmu-miR-466f-3p mmu-miR-466i-3p mmu-miR-466m-3p mmu-miR-466o-3p mmu-miR-467a-5p mmu-miR-704 mmu-miR-741-3p mmu-miR-882
